# AC084219.4

Organism: Homo sapiens
Source: miEAA, NPInter precursor

microRNAs (3):
- hsa-mir-122
- hsa-mir-206
- hsa-mir-411
